CD4-CD28+ T cell, Peripheral blood
Homo sapiens, CellMarker 2.0

Cell Ontology: CL:0000084
Papers: Peripheral blood and granuloma CD4(+)CD28(-) T cells are a major source of interferon-gamma and tumor necrosis factor-alpha in Wegener's granulomatosis. The American journal of pathology 2002 (PMID 12000723)
Tissue: Peripheral blood
Condition: normal

Marker genes (8):
- B3GAT1 (beta-1,3-glucuronyltransferase 1): reported as CD57; experiment (PMID 12000723)
- BCL2 (BCL2 apoptosis regulator): experiment (PMID 12000723)
- CD45RA: experiment (PMID 12000723)
- FAS (Fas cell surface death receptor): reported as CD95; experiment (PMID 12000723)
- IL2RA (interleukin 2 receptor subunit alpha): reported as CD25; experiment (PMID 12000723)
- ITGB2 (integrin subunit beta 2): reported as CD18; experiment (PMID 12000723)
- Perforin: experiment (PMID 12000723)
- TNFRSF8 (TNF receptor superfamily member 8): reported as CD30; experiment (PMID 12000723)
